Organism: Sus scrofa
Source: Gene Ontology annotations
Aspect: molecular function
Evidence codes: IBA biological aspect of ancestor; IDA direct assay; IEA electronic annotation

Genes annotated directly (2):
- OAS1: enables, IDA PMID:20844035; IDA PMID:6654863; IBA; IEA
- OAS2: enables, IEA; IBA

GO term: 2'-5'-oligoadenylate synthetase activity
Catalysis of the reaction: ATP = pppA(2'p5'A)n oligomers. This reaction requires the binding of double-stranded RNA.
Identifier: GO:0001730
Synonyms: (2-5')oligo(A) synthetase activity; 2'-5' oligoadenylate synthetase activity; 2-5A synthetase activity; oligo-2',5'-adenylate synthetase activity
Parent terms: is a adenylyltransferase activity
